Organism: Homo sapiens
Source: miEAA, miRTarBase mature

microRNAs (15):
hsa-miR-133a-3p hsa-miR-204-5p hsa-miR-3148 hsa-miR-3938 hsa-miR-4755-5p hsa-miR-6124 hsa-miR-4780 hsa-miR-548as-3p hsa-miR-211-5p hsa-miR-6780b-3p hsa-miR-5006-3p hsa-miR-2276-3p hsa-miR-4793-5p hsa-miR-3978 hsa-miR-623

microRNA set: BCAN
